Organism: Homo sapiens
Source: Rat Genome Database Pathway Ontology annotations
Evidence codes: EXP inferred from experiment

Genes annotated directly: EXP from SMPDB (20):
- ALDH4A1 (aldehyde dehydrogenase 4 family member A1)
- ARG1 (arginase 1)
- ASL (argininosuccinate lyase)
- ASS1 (argininosuccinate synthase 1)
- CKB (creatine kinase B)
- CPS1 (carbamoyl-phosphate synthase 1)
- DAO (D-amino acid oxidase)
- EPRS1 (glutamyl-prolyl-tRNA synthetase 1)
- GAMT (guanidinoacetate N-methyltransferase)
- GATM (glycine amidinotransferase)
- GLUD1 (glutamate dehydrogenase 1)
- GOT1 (glutamic-oxaloacetic transaminase 1)
- NOS1 (nitric oxide synthase 1)
- OAT (ornithine aminotransferase)
- OTC (ornithine transcarbamylase)
- P4HA3 (prolyl 4-hydroxylase subunit alpha 3)
- PRODH (proline dehydrogenase 1)
- PYCR2 (pyrroline-5-carboxylate reductase 2)
- RARS2 (arginyl-tRNA synthetase 2, mitochondrial)
- SLC25A15 (solute carrier family 25 member 15)

Pathway: AGAT deficiency pathway
An autosomal recessive condition characterized by developmental delay and mental retardation due to defects in the GATM gene.
Identifier: PW:0002359
Synonyms: arginine:glycine amidinotransferase deficiency pathway
Parent terms: is a inborn error of amino acid metabolism pathway; is a neurodevelopmental disorder pathway
